# EMX2 (empty spiracles homeobox 2)

Organism: Homo sapiens
Source: ChEA3 tissue library, liver
Content: genes co-expressed with the factor in samples of this tissue

Co-expressed genes (300):
LMO3, FAM76A, RPS3AP46, GCM1, EFR3B, PGBD4, AC091493.1, GPATCH2, GPR85, ELAVL3, CHST5, CTD-2062F14.2, CPEB1, PPM1N, AC008686.1, MTHFD2P1, MIR9-1HG, DNAJB5P1, RP11-350G24.2, SCUBE1, KLLN, RPGRIP1, DCUN1D3, RP11-113I24.1, TRIM72,
MYOG, BCDIN3D, PDGFA, FAM110D, CNR2, MSX1, FGF8, FKBP9P1, WNT3, HMGN1P14, ADRB1, ZNF688, ABC7-42418200C9.1, LRRC37A, UBTFL9, EYA1, RNASEH2B, ZNF66, ZSWIM1, SYT14, KIAA1210, RP11-93O17.2, CELF5, SCRG1, PCDHB1,
PPIL6, SFI1, BAG4, CSF2RA, SRGAP2B, RP11-43P5.1, KAT7, TBR1, MS4A2, PCNX2, DPP6, GDPGP1, CD3G, SPATA17, CD47, DPPA4, LLNLF-187D8.1, SENP2, RP5-994D16.11, GRIA4, TIAL1, CACNA1A, ALG14, USF1, ZNF284,
RP5-928E24.4, BROX, MYO3B, C10orf67, SERAC1, NMD3, RP11-354K4.1, RP11-473P24.2, RP11-358L22.2, CDKL1, GABBR2, CRB1, RP11-820K3.2, RPS2P45, CNKSR2, PPIAL4G, RAD52, TOX4, SLC25A48, PARD6B, ZNF268, OR7E148P, ZNF333, RP11-112L18.1, RIPPLY3,
GBP1P1, TIMM50, BLTP3A, DCLRE1C, RP11-451G4.2, KB-1980E6.2, TRO, CELF4, SLC26A4, FBXL17, RSRC1, ZNF578, ZNF70, ZNF527, FGF18, ANKS1B, RAD54L2, AC003002.6, TRIML2, NEK8, SUZ12P1, CYCSP35, ZNF280B, RP11-435I10.5, CCR4,
HTATSF1P1, RP11-154D6.2, NIFKP4, RP11-503N18.5, FAM110B, MON1B, SNHG33, HNRNPA1P54, ZNF652, CBLIF, GRM3, OR7E55P, CDC42SE1, OPRK1, MMACHC, RPL7AP64, PSG2, IL5RA, ERCC4, CFAP157, ARHGAP44, CYP2T3P, PPIE, RPL3, STAG2,
PIGX, MAB21L1, AC004386.4, SDC3, RPL23A, RP11-477G18.1, TRIM41, CDC5L, ZNF285, TTLL5, RNASEH1, DAW1, ZDHHC15, RP5-1106H14.1, ZNF26, KCNJ3, NCAM1, RBM14-RBM4, MAGED4, NOP56, RP11-344N17.6, RP11-701H24.9, RP11-346J10.3, DDX43P1, KRTAP5-4,
RP11-540D14.8, SLC30A7, RP11-584P21.4, RNF150, RBMXL3, RP11-451O18.1, ERHP1, SHOX, TNFRSF13C, RP11-308D16.1, SLC60A2P1, ZNF354B, NOP58, KIF3B, RP11-185O21.1, FAF2P1, RP11-537I16.2, MSI1, ZNF100, KXD1, RP5-1121H13.1, ZNF462, RHD, KB-1592A4.16, SLITRK2,
AC083899.1, PHB2, SUMO2P6, MAPK6P4, LNP1, EEF1A1P31, RP11-54I5.1, ATP5PBP7, AC104297.1, MTCYBP15, AC009506.2, RAD51C, FFAR2, BCL10, MAPKBP1, RP11-708H21.1, NXPE1, MINAR2, SLU7, HAUS5, ADCY9, ANKRD13D, SLC30A4, KLHL30, DBX1,
FMR1, KCNJ13, ZNF546, PTCH2, EXPH5, MIMS1, SAG, ACVR2A, AFG3L2P1, UBTFL11, HINT3, RP3-425C14.7, ADNP, ZNF414, RP5-862P8.3, CTD-2033A16.2, AICDA, ZNF320, OR9Q1, RPL34P18, ZBTB8B, RNY4P13, TNFSF13B, CSKMT, AP3B2,
USP27X, RP11-612J15.3, ATP8A2, ZNF638, TTI2, AC002429.5, FABP2, NOVA1, LRTM1, FCGR2A, CTC1, TAF1D, VDAC1P6, TPTE2P2, KB-1247B1.1, RPS6P7, RP3-468K18.7, EIF1AXP2, CDH4, C19orf44, ZSCAN23, RP11-420K10.1, RP11-146N23.1, GSTT4, CCBE1,
MICA, WDR36, DAAM1, CCNDBP1, KCNK16, GDAP2, CEP83, RP11-552E4.3, SMARCC2, NABP1, KHDC1, ZRSR2, ENOX1, CH17-125A10.1, SULT1A1, RP3-468K18.5, ATP4A, CPA2, KCNA4, TRIM45, OR52W1, OR2A13P, IL1RAPL1, MALRD1, TMEM107
